# trunk neural crest cell migration

Organism: Danio rerio
Source: ZFIN single-gene phenotypes, by affected structure or process
Aspect: biological process

The characteristic movement of trunk neural crest cells from the neural tube to other locations in the vertebrate embryo.

Genes whose perturbation gives this phenotype (7):
- arl6ip1 (ARL6 interacting reticulophagy regulator 1): (delayed) AB + MO1-arl6ip1 + MO4-tp53 ZDB-PUB-120326-14; (delayed) AB + MO1-arl6ip1 ZDB-PUB-120326-14
- kitlga (kit ligand a): (process quality) kitlga<tc244b/tc244b>; w47Tg; zf148Tg ZDB-PUB-130211-11
- notch1a (notch receptor 1a): (disrupted) notch1a<b420/b420> (AB) ZDB-PUB-010813-2
- pard3ab (par-3 family cell polarity regulator alpha, b): (decreased process quality) WT + MO1-pard3ab ZDB-PUB-131122-10
- pdgfra (platelet-derived growth factor receptor, alpha polypeptide): (arrested) WIK + MO1-pdgfra ZDB-PUB-170411-2; (arrested) pdgfra<b1059/b1059> ZDB-PUB-170411-2; (arrested) vu234Tg; y1Tg + MO1-pdgfra ZDB-PUB-170411-2
- sox10 (SRY-box transcription factor 10): (arrested) WIK + MO1-sox10 ZDB-PUB-170411-2
- tfap2a (transcription factor AP-2 alpha): (arrested) tfap2a<ts213/ts213> ZDB-PUB-170411-2

Further genes annotated to more specific terms (1):
- erbb2 (erb-b2 receptor tyrosine kinase 2)

Identifier: GO:0036484
Synonyms: trunk NCC migration
Parent terms: is a neural crest cell migration; part of trunk segmentation
Child terms with annotated genes: ventral trunk neural crest cell migration (1)
